Organism: Homo sapiens
Source: Human Phenotype Ontology gene annotations
Further genes annotated only to more specific terms: 306

Genes with this phenotype in their diseases (143):
- ABL1 (ABL proto-oncogene 1, non-receptor tyrosine kinase): congenital heart defects and skeletal malformations syndrome (OMIM:617602, 3/6)
- ACSL4 (acyl-CoA synthetase long chain family member 4): Alport syndrome-intellectual disability-midface hypoplasia-elliptocytosis syndrome (ORPHA:86818, frequent)
- ACTB (actin beta): Baraitser-Winter cerebrofrontofacial syndrome (ORPHA:2995, very frequent)
- ACTG1 (actin gamma 1): Baraitser-Winter cerebrofrontofacial syndrome (ORPHA:2995, very frequent)
- ADNP (activity dependent neuroprotector homeobox): ADNP-related multiple congenital anomalies - intellectual disability - autism spectrum disorder (OMIM:615873, 1/10)
- AGL (amylo-alpha-1,6-glucosidase and 4-alpha-glucanotransferase): glycogen storage disease III (OMIM:232400)
- ALG1 (ALG1 chitobiosyldiphosphodolichol beta-mannosyltransferase): ALG1-congenital disorder of glycosylation (OMIM:608540)
- AMMECR1 (AMMECR nuclear protein 1): Alport syndrome-intellectual disability-midface hypoplasia-elliptocytosis syndrome (ORPHA:86818, frequent)
- B3GLCT (beta 3-glucosyltransferase): Peters plus syndrome (OMIM:261540)
- BANF1 (barrier to autointegration nuclear assembly factor 1): Nestor-Guillermo progeria syndrome (OMIM:614008, 1/2)
- BBS2 (Bardet-Biedl syndrome 2): Bardet-Biedl syndrome 2 (OMIM:615981, 1/4)
- BMP1 (bone morphogenetic protein 1): osteogenesis imperfecta type 13 (OMIM:614856, 1/2)
- BRAT1 (BRCA1 associated ATM activator 1): neurodevelopmental disorder with cerebellar atrophy and with or without seizures (OMIM:618056)
- BRD4 (bromodomain containing 4): Cornelia de Lange syndrome (ORPHA:199, very frequent)
- BRPF1 (bromodomain and PHD finger containing 1): Distal deletion 3p syndrome (ORPHA:1620, occasional)
- CACNA1C (calcium voltage-gated channel subunit alpha1 C): neurodevelopmental disorder with hypotonia, language delay, and skeletal defects with or without seizures (OMIM:620029, 1/1)
- CAMTA1 (calmodulin binding transcription activator 1): cerebellar dysfunction with variable cognitive and behavioral abnormalities (OMIM:614756, 1/3)
- CD96 (CD96 molecule): C syndrome (ORPHA:1308, frequent)
- CDH11 (cadherin 11): Branchioskeletogenital syndrome (ORPHA:1299, frequent)
- CDK13 (cyclin dependent kinase 13): congenital heart defects, dysmorphic facial features, and intellectual developmental disorder (OMIM:617360, 1/7)
- CITED2 (Cbp/p300 interacting transactivator with ED-rich tail 2): Tetralogy of Fallot (ORPHA:3303, frequent)
- CKAP2L (cytoskeleton associated protein 2L): Filippi syndrome (ORPHA:3255, occasional); Filippi syndrome (OMIM:272440)
- COG3 (component of oligomeric golgi complex 3): congenital disorder of glycosylation, type IIbb (OMIM:620546, 1/4)
- COG8 (component of oligomeric golgi complex 8): COG8-congenital disorder of glycosylation (OMIM:611182, 1/4)
- COL3A1 (collagen type III alpha 1 chain): polymicrogyria with or without vascular-type Ehlers-Danlos syndrome (OMIM:618343); autosomal dominant Ehlers-Danlos syndrome, vascular type (OMIM:130050); Vascular Ehlers-Danlos syndrome (ORPHA:286, frequent)
- CTCF (CCCTC-binding factor): CTCF-related neurodevelopmental disorder (ORPHA:363611, frequent); CTCF-related neurodevelopmental disorder (OMIM:615502, 9/9)
- DDRGK1 (DDRGK domain containing 1): spondyloepimetaphyseal dysplasia, Shohat type (OMIM:602557)
- DNMT3A (DNA methyltransferase 3 alpha): Tatton-Brown-Rahman overgrowth syndrome (OMIM:615879, 1/1)
- DYNC2LI1 (dynein cytoplasmic 2 light intermediate chain 1): Ellis-Van Creveld syndrome (ORPHA:289, occasional)
- ERCC6 (ERCC excision repair 6, chromatin remodeling factor): cerebrooculofacioskeletal syndrome 1 (OMIM:214150)
- EVC (EvC ciliary complex subunit 1): Ellis-Van Creveld syndrome (ORPHA:289, occasional)
- EVC2 (EvC ciliary complex subunit 2): Ellis-Van Creveld syndrome (ORPHA:289, occasional)
- FIG4 (FIG4 phosphoinositide 5-phosphatase): Yunis-Varon syndrome (ORPHA:3472, frequent); Yunis-Varon syndrome (OMIM:216340, 1/1)
- FLT4 (fms related receptor tyrosine kinase 4): Tetralogy of Fallot (ORPHA:3303, frequent)
- FMR1 (fragile X messenger ribonucleoprotein 1): Xq27.3q28 duplication syndrome (ORPHA:261483, very frequent)
- FTO (FTO alpha-ketoglutarate dependent dioxygenase): lethal polymalformative syndrome, Boissel type (OMIM:612938, 7/7)
- GATA4 (GATA binding protein 4): Tetralogy of Fallot (ORPHA:3303, frequent); 8p23.1 microdeletion syndrome (ORPHA:251071, occasional)
- GATA5 (GATA binding protein 5): Tetralogy of Fallot (ORPHA:3303, frequent)
- GATA6 (GATA binding protein 6): Tetralogy of Fallot (ORPHA:3303, frequent)
- GDF1 (growth differentiation factor 1): Tetralogy of Fallot (ORPHA:3303, frequent)
- GJA1 (gap junction protein alpha 1): oculodentodigital dysplasia, autosomal recessive (OMIM:257850)
- GJA5 (gap junction protein alpha 5): Tetralogy of Fallot (ORPHA:3303, frequent); chromosome 1q21.1 deletion syndrome (OMIM:612474, 2/21)
- GJA8 (gap junction protein alpha 8): chromosome 1q21.1 deletion syndrome (OMIM:612474, 2/21)
- GLI1 (GLI family zinc finger 1): Ellis-Van Creveld syndrome (ORPHA:289, occasional)
- GLUL (glutamate-ammonia ligase): congenital brain dysgenesis due to glutamine synthetase deficiency (OMIM:610015, 1/2)
- GRB10 (growth factor receptor bound protein 10): Silver-Russell syndrome due to maternal uniparental disomy of chromosome 7 (ORPHA:96182, frequent)
- HDAC4 (histone deacetylase 4): 2q37 microdeletion syndrome (ORPHA:1001, frequent)
- HDAC8 (histone deacetylase 8): Cornelia de Lange syndrome 5 (OMIM:300882, 4/5); Cornelia de Lange syndrome (ORPHA:199, very frequent)
- HMGA2 (high mobility group AT-hook 2): 12q14 microdeletion syndrome (ORPHA:94063, occasional)
- HNRNPU (heterogeneous nuclear ribonucleoprotein U): 1q44 microdeletion syndrome (ORPHA:238769, very frequent)
- HS6ST2 (heparan sulfate 6-O-sulfotransferase 2): Paganini-Miozzo syndrome (OMIM:301025, 2/2)
- IARS2 (isoleucyl-tRNA synthetase 2, mitochondrial): cataract-growth hormone deficiency-sensory neuropathy-sensorineural hearing loss-skeletal dysplasia syndrome (OMIM:616007, 1/1)
- IDH1 (isocitrate dehydrogenase (NADP(+)) 1): Metaphyseal chondromatosis with D-2-hydroxyglutaric aciduria (ORPHA:99646, occasional)
- IGF1R (insulin like growth factor 1 receptor): Growth delay due to insulin-like growth factor I resistance (ORPHA:73273, frequent)
- JAG1 (jagged canonical Notch ligand 1): Tetralogy of Fallot (ORPHA:3303, frequent)
- KCNE5 (potassium voltage-gated channel subfamily E regulatory subunit 5): Alport syndrome-intellectual disability-midface hypoplasia-elliptocytosis syndrome (ORPHA:86818, frequent)
- KDM2B (lysine demethylase 2B): neurodevelopmental disorder with congenital cardiac defects and variable renal and ocular abnormalities (OMIM:621474, 1/8)
- KDM5B (lysine demethylase 5B): intellectual developmental disorder, autosomal recessive 65 (OMIM:618109, 1/3)
- KDM6A (lysine demethylase 6A): Kabuki syndrome 1 (OMIM:147920, 2/2)
- KDR (kinase insert domain receptor): Tetralogy of Fallot (ORPHA:3303, frequent)
- KIF7 (kinesin family member 7): acrocallosal syndrome (OMIM:200990, 5/59)
- KMT2D (lysine methyltransferase 2D): Kabuki syndrome 1 (OMIM:147920, 2/2)
- LEMD3 (LEM domain containing 3): 12q14 microdeletion syndrome (ORPHA:94063, occasional)
- LIFR (LIF receptor subunit alpha): Stüve-Wiedemann syndrome 1 (OMIM:601559, 12/12)
- LIG4 (DNA ligase 4): LIG4 syndrome (ORPHA:99812, frequent)
- LMNA (lamin A/C): Atypical Werner syndrome (ORPHA:79474, very frequent); Hutchinson-Gilford progeria syndrome (ORPHA:740, very frequent)
- LMX1B (LIM homeobox transcription factor 1 beta): 9q33.3q34.11 microdeletion syndrome (ORPHA:495818, very frequent)
- MAPKAPK5 (MAPK activated protein kinase 5): neurocardiofaciodigital syndrome (OMIM:619869, 3/3)
- MAU2 (MAU2 sister chromatid cohesion factor): Cornelia de Lange syndrome (ORPHA:199, very frequent); Cornelia de Lange syndrome 7 (OMIM:621570, 1/1)
- MED12 (mediator complex subunit 12): blepharophimosis - intellectual disability syndrome, MKB type (OMIM:300895)
- METTL23 (methyltransferase 23, arginine): intellectual developmental disorder, autosomal recessive 44 (OMIM:615942, 3/3)
- MGAT2 (alpha-1,6-mannosyl-glycoprotein 2-beta-N-acetylglucosaminyltransferase): MGAT2-congenital disorder of glycosylation (OMIM:212066, 2/3)
- MPDU1 (mannose-P-dolichol utilization defect 1): MPDU1-congenital disorder of glycosylation (OMIM:609180, 1/3); MPDU1-CDG (ORPHA:79323, occasional)
- MSL2 (MSL complex subunit 2): Karayol-Borroto-Haghshenas neurodevelopmental syndrome (OMIM:620985, 3/25)
- MYL11 (myosin light chain 11): arthrogryposis, distal, type 1C (OMIM:619110, 2/8)
- MYMK (myomaker, myoblast fusion factor): Carey-Fineman-Ziter syndrome (ORPHA:1358, very frequent)
- MYMX (myomixer, myoblast fusion factor): Carey-Fineman-Ziter syndrome (ORPHA:1358, very frequent)
- NAA10 (N-alpha-acetyltransferase 10, NatA catalytic subunit): Ogden syndrome (OMIM:300855, 1/8)
- NBAS (NBAS subunit of NRZ tethering complex): short stature-optic atrophy-Pelger-Huët anomaly syndrome (OMIM:614800, 28/34)
- NDP (norrin cystine knot growth factor NDP): Norrie disease (ORPHA:649, occasional)
- NEXMIF (neurite extension and migration factor): X-linked intellectual disability, Cantagrel type (OMIM:300912, 2/2)
- NF1 (neurofibromin 1): 17q11.2 microduplication syndrome (ORPHA:139474, occasional)
- NIPBL (NIPBL cohesin loading factor): Cornelia de Lange syndrome (ORPHA:199, very frequent)
- NKX2-5 (NK2 homeobox 5): Tetralogy of Fallot (ORPHA:3303, frequent)
- NKX2-6 (NK2 homeobox 6): Tetralogy of Fallot (ORPHA:3303, frequent)
- NOTCH2 (notch receptor 2): Hajdu-Cheney syndrome (ORPHA:955, frequent)
- NSD2 (nuclear receptor binding SET domain protein 2): Rauch-Steindl syndrome (OMIM:619695, 1/1)
- PDGFRB (platelet derived growth factor receptor beta): acroosteolysis-keloid-like lesions-premature aging syndrome (OMIM:601812)
- PHIP (PHIP subunit of CUL4-Ring ligase complex): PHIP-related behavioral problems-intellectual disability-obesity-dysmorphic features syndrome (OMIM:617991); PHIP-related behavioral problems-intellectual disability-obesity-dysmorphic features syndrome (ORPHA:589905, frequent)
- PIGA (phosphatidylinositol glycan anchor biosynthesis class A): multiple congenital anomalies-hypotonia-seizures syndrome 2 (OMIM:300868, 1/1)
- PIGN (phosphatidylinositol glycan anchor biosynthesis class N): multiple congenital anomalies-hypotonia-seizures syndrome 1 (OMIM:614080)
- POGZ (pogo transposable element derived with ZNF domain): intellectual disability-microcephaly-strabismus-behavioral abnormalities syndrome (OMIM:616364, 3/5)
- POLR3A (RNA polymerase III subunit A): Wiedemann-Rautenstrauch syndrome (OMIM:264090, 2/3)
- PPP1CB (protein phosphatase 1 catalytic subunit beta): Noonan syndrome-like disorder with loose anagen hair (ORPHA:2701, occasional)
- PPP2R3C (protein phosphatase 2 regulatory subunit B''gamma): gonadal dysgenesis, dysmorphic facies, retinal dystrophy, and myopathy (OMIM:618419, 4/4)
- PRKACA (protein kinase cAMP-activated catalytic subunit alpha): Ellis-Van Creveld syndrome (ORPHA:289, occasional)
- PRKACB (protein kinase cAMP-activated catalytic subunit beta): Ellis-Van Creveld syndrome (ORPHA:289, occasional)
- PRMT7 (protein arginine methyltransferase 7): short stature-brachydactyly-obesity-global developmental delay syndrome (OMIM:617157, 1/1); Short stature-brachydactyly-obesity-global developmental delay syndrome (ORPHA:464288, very frequent)
- PRORP (protein only RNase P catalytic subunit): combined oxidative phosphorylation deficiency 54 (OMIM:619737, 1/8)
- PYCR1 (pyrroline-5-carboxylate reductase 1): PYCR1-related de Barsy syndrome (OMIM:614438, 1/1)
- PYCR2 (pyrroline-5-carboxylate reductase 2): PYCR2-related microcephaly-progressive leukoencephalopathy (ORPHA:481152, occasional); leukodystrophy, hypomyelinating, 10 (OMIM:616420, 2/4)
- RAB3GAP1 (RAB3 GTPase activating protein catalytic subunit 1): Warburg micro syndrome 1 (OMIM:600118)
- RAD21 (RAD21 cohesin complex component): Cornelia de Lange syndrome 4 (OMIM:614701, 2/4); Cornelia de Lange syndrome (ORPHA:199, very frequent)
- RAP1GDS1 (Rap1 GTPase-GDP dissociation stimulator 1): Alfadhel syndrome (OMIM:620655, 2/2)
- RECQL (RecQ like helicase): RECON progeroid syndrome (OMIM:620370, 1/3)
- RECQL4 (RecQ like helicase 4): Baller-Gerold syndrome (OMIM:218600, 1/6)
- RPS23 (ribosomal protein S23): brachycephaly, trichomegaly, and developmental delay (OMIM:617412, 1/2)
- RUNX2 (RUNX family transcription factor 2): metaphyseal dysplasia-maxillary hypoplasia-brachydacty syndrome (OMIM:156510)
- SATB2 (SATB homeobox 2): 2q32q33 deletion syndrome (ORPHA:251019, frequent)
- SCYL2 (SCY1 like pseudokinase 2): arthrogryposis multiplex congenita 4, neurogenic, with agenesis of the corpus callosum (OMIM:618766, 6/6)
- SEC23A (SEC23 homolog A, COPII component): Craniolenticulosutural dysplasia (ORPHA:50814, very frequent)
- SEPHS1 (selenophosphate synthetase 1): Ververi-Brady syndrome 2 (OMIM:621325, 2/7)
- SETD5 (SET domain containing 5): Distal deletion 3p syndrome (ORPHA:1620, occasional)
- SHOC2 (SHOC2 leucine rich repeat scaffold protein): Noonan syndrome-like disorder with loose anagen hair (ORPHA:2701, occasional)
- SLC45A1 (solute carrier family 45 member 1): intellectual developmental disorder with neuropsychiatric features (OMIM:617532)
- SMAD4 (SMAD family member 4): Myhre syndrome (ORPHA:2588, very frequent)
- SMARCA2 (SWI/SNF related BAF chromatin remodeling complex subunit ATPase 2): Nicolaides-Baraitser syndrome (ORPHA:3051, very frequent)
- SMC1A (structural maintenance of chromosomes 1A): Cornelia de Lange syndrome (ORPHA:199, very frequent)
- SMC3 (structural maintenance of chromosomes 3): Cornelia de Lange syndrome 3 (OMIM:610759, 1/1); Cornelia de Lange syndrome (ORPHA:199, very frequent)
- SMOC1 (SPARC related modular calcium binding 1): Microphthalmia with limb anomalies (ORPHA:1106, occasional)
- SMPD4 (sphingomyelin phosphodiesterase 4): neurodevelopmental disorder with microcephaly, arthrogryposis, and structural brain anomalies (OMIM:618622, 3/21)
- SON (SON DNA and RNA binding protein): ZTTK syndrome (OMIM:617140, 5/7); ZTTK syndrome (ORPHA:500150, occasional)
- SPECC1L (sperm antigen with calponin homology and coiled-coil domains 1 like): SPECC1L-related hypertelorism syndrome (ORPHA:1519, very frequent)
- SPOP (speckle type BTB/POZ protein): Nabais Sa-de Vries Syndrome, Type 2 (OMIM:618829, 1/5)
- STXBP1 (syntaxin binding protein 1): 9q33.3q34.11 microdeletion syndrome (ORPHA:495818, very frequent)
- SYNGAP1 (synaptic Ras GTPase activating protein 1): SYNGAP1-related developmental and epileptic encephalopathy (ORPHA:544254, occasional)
- TALDO1 (transaldolase 1): transaldolase deficiency (OMIM:606003)
- TBCE (tubulin folding cofactor E): Sanjad-Sakati syndrome (ORPHA:2323, very frequent); hypoparathyroidism-retardation-dysmorphism syndrome (OMIM:241410)
- TBL1XR1 (TBL1X/Y related 1): Pierpont syndrome (ORPHA:487825, frequent); Pierpont syndrome (OMIM:602342, 6/6)
- TBX1 (T-box transcription factor 1): Tetralogy of Fallot (ORPHA:3303, frequent)
- TM2D3 (TM2 domain containing 3): neurocardiorenal malformation syndrome (OMIM:621379, 2/2)
- TSHZ3 (teashirt zinc finger homeobox 3): 19q13.11 microdeletion syndrome (ORPHA:217346, frequent)
- TTI2 (TELO2 interacting protein 2): Severe intellectual disability-short stature-behavioral abnormalities-facial dysmorphism syndrome (ORPHA:391307, occasional)
- TWIST2 (twist family bHLH transcription factor 2): Barber-Say syndrome (OMIM:209885, 2/12); Ablepharon macrostomia syndrome (ORPHA:920, occasional)
- TXNL4A (thioredoxin like 4A): choanal atresia-hearing loss-cardiac defects-craniofacial dysmorphism syndrome (OMIM:608572, 8/14)
- UBE2A (ubiquitin conjugating enzyme E2 A): intellectual developmental disorder, X-linked, syndromic, Nascimento type (OMIM:300860, 3/3); X-linked intellectual disability, Nascimento type (ORPHA:163956, frequent)
- UBE3B (ubiquitin protein ligase E3B): Oculocerebrofacial syndrome, Kaufman type (ORPHA:2707, frequent)
- VAC14 (VAC14 component of PIKFYVE complex): Yunis-Varon syndrome (ORPHA:3472, frequent)
- WDR19 (WD repeat domain 19): cranioectodermal dysplasia 4 (OMIM:614378, 1/2)
- XYLT2 (xylosyltransferase 2): Spondylo-ocular syndrome (ORPHA:85194, occasional)
- ZBTB18 (zinc finger and BTB domain containing 18): Distal deletion 1q syndrome (ORPHA:36367, very frequent)
- ZFPM2 (zinc finger protein, FOG family member 2): Tetralogy of Fallot (ORPHA:3303, frequent)
- ZMPSTE24 (zinc metallopeptidase STE24): Hutchinson-Gilford progeria syndrome (ORPHA:740, very frequent)

Phenotype: Thin vermilion border
Height of the vermilion of the medial part of the lip more than 2 SD below the mean, or apparently reduced height of the vermilion of the lip in the frontal view. The vermilion is the red part of the lips (and confusingly, the vermilion itself is also often referred to as being equivalent the lips).
Identifier: HP:0000233
Synonyms: Decreased volume of lip; Decreased volume of lip vermillion; Thin lips; Thin vermillion
Parent terms: is a Abnormal lip morphology
Child terms with annotated genes: Thin upper lip vermilion (348); Thin lower lip vermilion (6)
